MAPK-activated protein kinase 2 (MAPKAPK2)
Therapeutic Target Database, clinical trial target

Gene: MAPKAPK2
Synonyms: MK2; MK-2; MAPKactivated protein kinase 2; MAPKAPK-2; MAPKAP-K2; MAPKAP kinase 2; MAP kinaseactivated protein kinase 2; MAP kinase-activated protein kinase 2
Class: Kinase
EC number: EC 2.7.11.1
Function: Following stress, it is phosphorylated and activated by MAP kinase p38-alpha/MAPK14, leading to phosphorylation of substrates. Phosphorylates serine in the peptide sequence, Hyd-X-R-X(2)-S, where Hyd is a large hydrophobic residue. Phosphorylates ALOX5, CDC25B, CDC25C, CEP131, ELAVL1, HNRNPA0, HSP27/HSPB1, KRT18, KRT20, LIMK1, LSP1, PABPC1, PARN, PDE4A, RCSD1, RPS6KA3, TAB3 and TTP/ZFP36. Phosphorylates HSF1; leading to the interaction with HSP90 proteins and inhibiting HSF1 homotrimerization, DNA-binding and transactivation activities. Mediates phosphorylation of HSP27/HSPB1 in response to stress, leading to the dissociation of HSP27/HSPB1 from large small heat-shock protein (sHsps) oligomers and impairment of their chaperone activities and ability to protect against oxidative stress effectively. Involved in inflammatory response by regulating tumor necrosis factor (TNF) and IL6 production post-transcriptionally: acts by phosphorylating AU-rich elements (AREs)-binding proteins ELAVL1, HNRNPA0, PABPC1 and TTP/ZFP36, leading to the regulation of the stability and translation of TNF and IL6 mRNAs. Phosphorylation of TTP/ZFP36, a major post-transcriptional regulator of TNF, promotes its binding to 14-3-3 proteins and reduces its ARE mRNA affinity, leading to inhibition of dependent degradation of ARE-containing transcripts. Phosphorylates CEP131 in response to cellular stress induced by ultraviolet irradiation which promotes binding of CEP131 to 14-3-3 proteins and inhibits formation of novel centriolar satellites. Also involved in late G2/M checkpoint following DNA damage through a process of post-transcriptional mRNA stabilization: following DNA damage, relocalizes from nucleus to cytoplasm and phosphorylates HNRNPA0 and PARN, leading to stabilization of GADD45A mRNA. Involved in toll-like receptor signaling pathway (TLR) in dendritic cells: required for acute TLR-induced macropinocytosis by phosphorylating and activating RPS6KA3. Stress-activated serine/threonine-protein kinase involved in cytokine production, endocytosis, reorganization of the cytoskeleton, cell migration, cell cycle control, chromatin remodeling, DNA damage response and transcriptional regulation.

Drugs by highest clinical status
Phase 2: Zunsemetinib
Phase 1/2: CBP-501 (inhibitor)
Phase 1: MMI-0100 (inhibitor)
Investigative: PF-3644022 (inhibitor); CMPD1 (inhibitor); PMID17480064C16 (inhibitor); PMID19364658C33 (inhibitor)
